Organism: Homo sapiens
Source: DSigDB
Evidence: text mining of abstracts

Genes named with it (184):
- PITX2: PMID 23470771, 23847049, 23847049, 24225886, 21831886
- PFN4: PMID 21421414, 20484919, 20484919, 24391654, 22348028, 22348028
- PTK2B: PMID 21187437, 20643654, 23029019, 22589548, 22848442, 24101387
- TSC1 (TSC complex subunit 1): PMID 23762991, 23886708, 20022955, 22653586, 22201839, 23326535
- TRPV5: PMID 23292076, 21035851, 22361732, 24656827, 23383183
- PDC: PMID 20602992, 23932902, 21627711, 22286099, 21456056, 21410436
- SLC36A2: PMID 22711289, 22711289, 20691150, 20691150, 20377526, 21501141
- F9: PMID 20517885, 24171398, 24354772, 20520921, 23376080, 24412428
- DPP4: PMID 22726613, 21834515, 20572019, 20572019, 24371721, 22001206
- PRDX2: PMID 20358555, 20391526, 22821981, 21383921, 20454456, 23175650
- PPARG: PMID 20430250, 20174965, 20415579, 21693781, 24755992, 24839816
- VHL: PMID 22308027, 22649785, 20705044, 23487784, 21723853
- AATF (apoptosis antagonizing transcription factor): PMID 22889087, 23454132, 23570788, 23123771, 23136924
- LNPEP (leucyl and cystinyl aminopeptidase): PMID 23758815, 22998786, 24010666, 24228391, 20028124, 21695714
- GLUD1: PMID 20623718, 21858044, 21903295, 23893023, 24177215
- POTEF: PMID 20233373, 20233373, 24391654, 24391654, 21978665, 21978665
- ZNF587B: PMID 20639406, 20460361, 22930448, 23127521, 22272737
- EGFR: PMID 21795389, 22649785, 23841028, 23212918, 22553920, 22773041
- CXCR1 (C-X-C motif chemokine receptor 1): PMID 20040738, 24050807, 23712772, 20392074, 22425569, 23186327
- AWAT2: PMID 19943267, 24127724, 22356513, 24106871, 24106871, 20947499
- PCNA (proliferating cell nuclear antigen): PMID 24431496, 20399812, 22796189, 24040392, 20236090, 22773562
- TLK2: PMID 20815813, 20404084, 22496350, 22796189, 24811174
- P3H3: PMID 21757687, 21757687, 22955849, 22955849, 23772978, 23772978
- EREG (epiregulin): PMID 20337465, 20448663, 20448663, 22064478, 19526339, 19526339
- RASGRF1: PMID 24953696, 23618858, 21830199, 24223981, 24223981, 22016392
- WWOX: PMID 24520212, 24935583, 21520031, 24369382, 24369382
- REEP5: PMID 21803986, 22525314, 21306449, 22310900, 23164764
- CYGB: PMID 24171398, 24743800, 21167642, 21454614, 23716386, 20690619
- EGF: PMID 23212918, 19920136, 21136334, 24561238, 21080147, 20179161
- APEX1 (apurinic/apyrimidinic endodeoxyribonuclease 1): PMID 20422236, 24912213, 22097320, 24372265, 22936305, 24431494
- KDM5B: PMID 24334254, 20550582, 20450881, 22462683, 24039956
- CFB (complement factor B): PMID 23776072, 21774339, 23431783, 22937634, 24508678, 23290178
- GCG: PMID 25083109, 23696840, 23696840, 21510839, 21510839, 21510839
- YWHAG: PMID 21182200, 20141511, 24534472, 23029019, 21794028
- IL10 (interleukin 10): PMID 24508400, 22262446, 19917711, 19917711, 24215395, 21888035
- SLC25A20 (solute carrier family 25 member 20): PMID 23201194, 22738971, 20133137, 24334254, 23270224, 20656895
- APP: PMID 23131567, 20691234, 20691234, 23020770, 24534472
- PPP2CB: PMID 24218491, 20485545, 23020770, 20110589, 24101387
- ALB: PMID 24793565, 24098371, 21792756, 21792756, 20179952, 21415524
- ISYNA1: PMID 23034717, 23272244, 22033378, 22808991, 22808991, 21982763
- AURKB: PMID 21837562, 22972203, 21220313, 21220313, 24887403, 20399812
- HMX3: PMID 24752897, 24859989, 24627205, 20448663, 24688046, 20442285
- GSTK1: PMID 23066399, 23407864, 20223824, 22272737, 25020758
- TRPV6 (transient receptor potential cation channel subfamily V member 6): PMID 22876667, 23326325, 23866622, 22361732, 23383183
- SLC12A1: PMID 23108645, 23108645, 24133122, 20091762, 24821279, 20223824
- ACACA: PMID 23518519, 22846334, 24913045, 20654103, 24813726
- MAPK3: PMID 21762808, 21762808, 21459138, 20236090, 24359018, 21993963
- SGSM3: PMID 22875749, 24817724, 21732552, 20521764, 21993963, 21051667
- UBE2K: PMID 23415322, 24525351, 23231763, 20818436, 24080398, 22649785
- RNASEH2A: PMID 24206178, 21067453, 23792773, 19526339, 20110589, 24101387
- PRSS3: PMID 24328144, 22576701, 23563937, 23563937, 20692717, 21405031
- P3H1: PMID 23861401, 23861401, 20363744, 20363744, 24465224, 24465224
- ALDH18A1: PMID 24068435, 23661451, 23764530, 21415600, 20143043, 21481968
- PPIA: PMID 21999350, 22442217, 21994697, 23138858, 23138858, 24342662
- SLC7A1: PMID 24082494, 24082501, 20196150, 23662460, 24697053, 20707187
- SOD1: PMID 21506405, 23717990, 22814939, 24082494, 20873619, 24697053
- GLO1: PMID 21124777, 23572951, 24991566, 23430410, 23572976
- MTG1: PMID 23066668, 24651161, 21255728, 21769919, 24656827
- ESR1: PMID 21790217, 21402718, 24688046, 24383403, 23487784, 22812534
- OSR1: PMID 20398666, 22238094, 23981180, 21160027, 24821279, 21951999
- ATP4A: PMID 20974539, 22895772, 21840622, 22443335, 23954411
- JUP: PMID 20796214, 21562560, 21287990, 23052578, 21366817, 22942686
- EGLN2: PMID 23987507, 23932902, 21421125, 21951999, 21951999, 20967267
- IL6: PMID 19939229, 20593119, 22585093, 22585093, 21604515, 22479908
- MYD88: PMID 22403187, 21873236, 20702732, 24198284, 21828049
- SLC43A2: PMID 20204435, 21346154, 20190041, 20190041, 20190041, 23874702
- HSD17B6: PMID 20715791, 22040654, 22148640, 21710550, 23501672, 24831709
- NONO: PMID 24702481, 20102159, 23445547, 21411453, 22342556, 24982184
- ASRGL1 (asparaginase and isoaspartyl peptidase 1): PMID 23762991, 21795389, 22286099, 24359018, 22438540, 21850167
- KRT6B (keratin 6B): PMID 22639346, 21287500, 21287500, 21160496, 24357266, 24357266
- TAS2R62P: PMID 24352662, 23834473, 23151026, 24311576, 22833679, 23156699
- MASP2: PMID 24313814, 24686512, 22628213, 22363691, 21037070
- ACHE: PMID 20184938, 23867765, 23570788, 23170774, 22027027, 22027027
- IGFBP1: PMID 22482728, 20048152, 23675206, 20643654, 20216986, 20076942
- CEBPZ: PMID 22000056, 24184451, 24405987, 21724293, 24859977, 22160567
- RHOD: PMID 22976031, 20147296, 24664733, 21681749, 20865169, 22448927
- WDTC1: PMID 23166924, 20544237, 23051728, 23074217, 20688168, 24474793
- PRRT2: PMID 24582589, 20815813, 24703937, 21828049, 23213108
- ACP2: PMID 21574253, 22976031, 23851072, 21776983, 23494587, 21544207
- SCN5A: PMID 21665544, 24789167, 21459285, 22886458, 25020530
- CRYBB1: PMID 22669729, 22669729, 22669729, 22669729, 22669729, 22669729
- GPX1: PMID 23508578, 22134892, 24705540, 23250542, 24623589, 21839677
- ABCA1: PMID 19333719, 21477122, 21590508, 22006107, 21762808, 22820152
- PHF11: PMID 22988852, 22889087, 23555801, 21840622, 24642522, 22904302
- SLC25A16: PMID 20600704, 23572190, 22525314, 23949687, 21054876, 24604737
- PLXNA3: PMID 23372670, 20036031, 21478030, 20943826, 21306647, 24177215
- FAAH: PMID 21702901, 20461086, 21210682, 21597170, 22791304, 23977883
- ROS1: PMID 22482723, 22579941, 24872158, 23051937, 23049960, 24914928
- KNG1: PMID 24394432, 23373819, 22016392, 21629912, 22488046, 21056585
- STAT3: PMID 22797782, 24523552, 24703937, 21296922, 21812053, 21812053
- NSG1: PMID 21454683, 22908227, 20022955, 21790217, 24192195, 22087251
- PEPD: PMID 20888649, 21254236, 23553128, 24412428, 19784642, 22512465
- KRT10: PMID 20133137, 20398666, 21160496, 21160496, 22372892, 20515662
- STK24 (serine/threonine kinase 24): PMID 20091762, 20442269, 24598799, 24821279, 21553016, 22544747
- HPD: PMID 23800660, 21724293, 22451384, 23745761, 20028436, 24639630
- HLF: PMID 20519628, 24819565, 23509317, 23509317, 23533246, 23496259
- ARG1: PMID 21585399, 21585399, 23375628, 22865229, 22361732, 24224027
- ATP1B1: PMID 20363945, 23274641, 23166924, 24971589, 25050622, 22995754
- EPRS1: PMID 20829344, 24100331, 24100331, 24100331, 22327401, 22327401
- MMP2: PMID 21035119, 24655550, 24655550, 21972973, 24728148, 20693968
- GRHPR (glyoxylate and hydroxypyruvate reductase): PMID 21255264, 20461086, 24157440, 21627711, 21951999, 23542169
- SHBG: PMID 23924896, 25083109, 24451072, 22661326, 23994361, 22986818
- WNK4: PMID 24655003, 24821279, 22550170, 22651238, 23683032, 22718890
- SETD2: PMID 22308027, 22930750, 23416007, 21389259, 23886708, 24211325
- GCK: PMID 22335469, 22261055, 21160027, 22651561, 22407015, 20405025
- P4HB: PMID 23223450, 24207127, 22955849, 21769919, 24698663, 24150425
- EFEMP2: PMID 20064647, 22645651, 23096694, 23096694, 23954411
- CPQ: PMID 23131567, 23989800, 20540760, 23897806, 20938933, 24906116
- VEGFA: PMID 23416007, 23542169, 23871893, 21693781, 20416277, 23509317
- ARSH: PMID 22297986, 21830199, 22005517, 20643654, 24098653, 22553920
- MPO: PMID 23757363, 20196150, 20230480, 22418429, 23343429, 24895680
- CRTAP: PMID 22380708, 20363744, 24465224, 21964860, 23772978, 20485499
- ZRSR2: PMID 19333719, 21346154, 21346154, 20074566, 20219951, 21812961
- RGS6: PMID 22805813, 20833277, 22005517, 23348613, 24831709, 22736107
- MTOR: PMID 20164384, 23618858, 21243426, 23066399, 23433009, 22996344
- PDXP: PMID 22140244, 24424024, 20806779, 24150425, 22675360
- IRF6: PMID 24308431, 25083109, 20702732, 24176194, 21828049, 23179835
- TXN: PMID 23712956, 23581681, 21074234, 20844927, 24218491, 22076921
- CASP3: PMID 24085488, 23029019, 24562390, 22087251, 23333752, 20849813
- NPHS1: PMID 21410852, 22076947, 20113715, 22967662, 23031407, 24486546
- TAOK1: PMID 24508896, 21965677, 24239489, 21768522, 21220295, 24655003
- BBS9: PMID 21563681, 22002700, 22066450, 23265625, 24161537, 22393741
- HBB: PMID 23094635, 20811494, 23741194, 23519792, 23519792, 20854125
- IDH2: PMID 24211251, 20483348, 24654952, 21979461, 22675360, 22675360
- HIF1A: PMID 20174965, 23095889, 23095889, 20581113, 21344271, 20216986
- TP53: PMID 20225330, 20658010, 21454683, 22915551, 20532936, 22856646
- GGH: PMID 25083109, 21222628, 20444688, 21222626, 22732824
- RAB18: PMID 24598995, 23231763, 21866346, 21638061, 22160567
- ABCC10: PMID 20398666, 22406676, 24876383, 21317537, 23990462, 21852426
- REXO1L1P: PMID 24337805, 21221660, 24372265, 19811831, 20926551, 19948409
- EPHB2: PMID 21160027, 20530736, 24939844, 20446923, 20724477
- FARSB: PMID 24218577, 23761306, 20403182, 21738766, 22333530, 22885468
- MMP9: PMID 24728148, 20693968, 22217709, 21947138, 23330737, 24084455
- INS: PMID 24401193, 24819248, 23939911, 24155147, 22482728, 21841133
- HFM1: PMID 24971589, 24319376, 24400938, 22684504, 19824023
- TYRP1: PMID 20581204, 20516071, 20715791, 20709352, 22782901, 22763093
- ACE: PMID 21923188, 21148770, 24619242, 24596454, 21221598, 21629912
- PHETA1: PMID 23313821, 22806795, 22442689, 22718288, 22460590, 22120119
- TPM3: PMID 23332695, 21766389, 24801559, 24801559, 22763093, 21544207
- TRIM5: PMID 23647667, 20510746, 20110098, 20825647, 21829511
- SLC6A1: PMID 24324255, 22479580, 21441208, 20673806, 23245753
- APPBP2 (amyloid beta precursor protein binding protein 2): PMID 21955456, 23488788, 24222668, 24222668, 22234618, 22234618
- ATP8A2: PMID 23222730, 22657732, 21148480, 20471270, 25028891, 24001814
- FBRS (fibrosin): PMID 24506136, 24506136, 24506136, 24438622, 23007964, 21874261
- ATP1A3: PMID 20188146, 21866346, 22021237, 24840943, 24840943, 21778325
- SLC25A21: PMID 23574701, 23577102, 22118615, 24960300, 23576244, 22033378
- GP6 (glycoprotein VI platelet): PMID 24970143, 24970143, 24970143, 24970143, 24970143
- CSPG4: PMID 24927998, 21056541, 21056541, 20964000, 24438622
- PASK: PMID 22238094, 24239489, 21768522, 23981180, 24655003, 20223824
- HK1: PMID 20471270, 24809345, 19540844, 23062336, 21459285
- PPIC: PMID 21510665, 21756916, 22683625, 23596087, 20806779
- LCN1: PMID 22214363, 23681728, 19969059, 20074739, 21524916
- TACR2 (tachykinin receptor 2): PMID 21286696, 21286696, 25078403, 25078403, 21586576, 22366005
- BCL2: PMID 24654952, 20623514, 23472201, 20214639, 21521685, 20921992
- POMC: PMID 24348461, 23949913, 21953570, 23696840, 22102166
- MINDY3 (MINDY lysine 48 deubiquitinase 3): PMID 23741813, 19842014, 21637971, 23961235, 21882051, 21899875
- INSR: PMID 20675137, 24440425, 22005517, 20530736, 20971625, 20971625
- MCOLN3: PMID 20378547, 21290298, 21035851, 24756724, 24756724
- LEP: PMID 24075903, 20076942, 21296922, 20683677, 22252010, 20619625
- SLC12A2: PMID 24133122, 22238094, 24239489, 21768522, 20442269, 23981180
- AGT (angiotensinogen): PMID 23855625, 23832942, 21629912, 22550170, 20720527, 24019400
- CSN2: PMID 24731362, 24783785, 24596454, 23611544, 20155951, 21221598
- CDH2: PMID 21721556, 21721556, 21721556, 21317240, 23841028, 19920136
- PRODH: PMID 21153899, 24912213, 24431494, 20403182, 19850488, 22885468
- FEZF1: PMID 21952754, 22087475, 20427142, 23110299, 24161537, 20113715
- STAR: PMID 20574667, 24424323, 20233336, 20654103, 23158662
- UBL5: PMID 20207139, 21947912, 23839950, 21682951, 21196065, 23516603
- NDUFA5: PMID 23001663, 24352662, 21938400, 22590595, 21431210, 24467670
- PYCR1 (pyrroline-5-carboxylate reductase 1): PMID 23764530, 23743200, 23743200, 22698729, 24431521, 23990108
- CD8A: PMID 24016298, 23331145, 24909411, 21133638, 20577877, 21604515
- TNF: PMID 19939229, 20111721, 24508400, 21137368, 22585093, 21604515
- DDR2: PMID 22155429, 22079376, 22257139, 21233754, 21233754, 23272244
- MYC: PMID 21930117, 20233336, 22737668, 21750908, 20677832, 22615405
- PMP2: PMID 21840115, 20520921, 21710635, 20564333, 22764742
- CSH1: PMID 20727359, 21638021, 20143840, 20541251, 23159790
- ACOX2: PMID 21978665, 22041450, 21671662, 21479269, 24041685, 24041685
- OPTN: PMID 21302811, 24048001, 24668816, 22579978, 24286927, 21848462
- ETF1: PMID 22067051, 24333268, 24424323, 24393105, 23769667, 23625358
- IGF2R: PMID 22707053, 20430752, 20096471, 20550582, 22578594, 23818613
- OAT (ornithine aminotransferase): PMID 20795505, 21074856, 24260421, 20970428, 20091669, 22321246
- DLD: PMID 21168532, 24725635, 24352662, 22201749, 20133651, 21757996
- DECR1: PMID 24848774, 21938400, 21791601, 24075099, 23665470, 24467670
- TRAPPC9: PMID 23154467, 20627561, 20107029, 22394194, 22120119, 21377686
- RHO: PMID 23260419, 23847049, 20074566, 23065719, 24523552, 21479269

Compound: L-proline
